mevalonic aciduria
Caenorhabditis elegans, Alliance of Genome Resources disease annotations

A peroxisomal disease that is characterized by cortical atrophy, microcephaly, dysmorphic facies, muscular hypotonia and intellectual disability and has material basis in mutation in the MVK gene that results in deficiency of mevalonate kinase and impaired cholesterol. biosynthesis.

Identifier: DOID:0050452
Synonyms: DEFICIENCY OF MEVALONATE KINASE; HIDS; MEVA; mevalonate kinase deficiencies; mevalonate kinase deficiency; mevalonicaciduria
Parent terms: is a Hypergammaglobulinemia; is a Metabolic Brain Diseases, Inborn; is a Hereditary Autoinflammatory Diseases; is a peroxisomal disease
Evidence codes: IEA electronic annotation

Associated genes (1):
- mvk-1 (GHMP kinase C-terminal domain-containing protein): implicated via orthology, IEA based on ERG12 (Sce), MVK (Hsa)
